Arp2/3 protein complex
Homo sapiens, Harmonizome dataset CORUM Protein Complexes

A stable protein complex that contains two actin-related proteins, Arp2 and Arp3, and five novel proteins (ARPC1-5), and functions in the nucleation of branched actin filaments. (Gene Ontology, GO_0005885)

Link: http://mips.helmholtz-muenchen.de/genre/proj/corum/complexdetails.html?id=27
Set type: protein complex
Association: protein-protein complex associations from curated complexes
Measurement: association by literature curation

Genes (7):
- ARPC4 (actin related protein 2/3 complex subunit 4)
- ACTR3 (actin related protein 3)
- ARPC5 (actin related protein 2/3 complex subunit 5)
- ARPC2 (actin related protein 2/3 complex subunit 2)
- ARPC1B (actin related protein 2/3 complex subunit 1B)
- ARPC3 (actin related protein 2/3 complex subunit 3)
- ACTR2 (actin related protein 2)
